microRNA set: sinoatrial valve morphogenesis (GO:0003185)
Species: Mus musculus
Database: miEAA, GO Annotations indirect mature

microRNAs (14):
mmu-miR-27b-3p mmu-miR-106b-5p mmu-miR-17-5p mmu-miR-20b-5p mmu-miR-223-3p mmu-miR-26a-5p mmu-miR-106a-5p mmu-miR-24-3p mmu-miR-20a-5p mmu-miR-93-5p mmu-miR-495-3p mmu-miR-327 mmu-miR-5101 mmu-miR-1192
